GO term: ubiquitin binding
Species: Xenopus tropicalis
Database: Gene Ontology annotations
Description: Binding to ubiquitin, a protein that when covalently bound to other cellular proteins marks them for proteolytic degradation.
Identifier: GO:0043130
Parent terms: is a ubiquitin-like protein binding
Child terms with annotated genes: linear polyubiquitin binding (1)
Aspect: molecular function
Evidence codes: IBA biological aspect of ancestor; IEA electronic annotation; ISS sequence or structural similarity

Genes annotated directly (4):
- n4bp1 (nedd4 binding protein 1): enables, ISS
- rnf168 (ring finger protein 168, E3 ubiquitin protein ligase): enables, ISS; IEA
- sprtn (SprT-like N-terminal domain): enables, ISS
- usp16 (ubiquitin specific peptidase 16): enables, ISS; IEA

Genes annotated directly: enables, IEA; IBA (9):
ascc2, hgs, otub1, rad23b, tollip, ubap1, ubap1l, ubxn7, vps36

Genes annotated directly: enables, IEA (18):
amfr aup1 cuedc1 cuedc2 faap20 gga1 gga3 n4bp2 rnf8 smarcad1 stam stam2 tab2 tab3 tom1 tom1l1 tom1l2 ubr5

Genes annotated directly: enables, IBA (22):
- bub3 (BUB3 mitotic checkpoint protein)
- cks1b (CDC28 protein kinase regulatory subunit 1B)
- dnaaf10 (dynein axonemal assembly factor 10)
- faf1 (Fas (TNFRSF6) associated factor 1)
- faf2 (Fas associated factor family member 2)
- fbxw7 (F-box and WD repeat domain containing 7)
- LOC100496047 (F-box/WD repeat-containing protein 7)
- LOC101734255 (F-box/WD repeat-containing protein 7)
- LOC105947157 (F-box/WD repeat-containing protein 7-like)
- nbr1 (neighbor of BRCA1 gene 1)
- nploc4 (NPL4 homolog, ubiquitin recognition factor)
- nsfl1c (NSFL1 (p97) cofactor (p47))
- otub2 (OTU deubiquitinase, ubiquitin aldehyde binding 2)
- plaa (phospholipase A2-activating protein)
- rae1 (ribonucleic acid export 1)
- rbck1 (RanBP-type and C3HC4-type zinc finger containing 1)
- tsg101 (tumor susceptibility 101)
- ubxn11 (UBX domain protein 11)
- ubxn2a (UBX domain protein 2A)
- ubxn2b (UBX domain protein 2B)
- vps28 (vacuolar protein sorting 28 homolog)
- wdr48 (WD repeat domain 48)

Further genes annotated to more specific terms (1):
- rnf31 (ring finger protein 31)
